# endodeoxyribonuclease activity (GO:0004520)

Organism: Caenorhabditis elegans
Source: WormEnrichr library GO Molecular Function 2018
Set type: genes annotated to a Gene Ontology molecular function

Genes (16):
- com-1 (DNA endonuclease activator Ctp1 C-terminal domain-containing protein)
- cps-6 (Endonuclease G, mitochondrial)
- crn-1 (Flap endonuclease 1)
- crn-4 (3'-5' exonuclease crn-4)
- dna-2 (DNA replication ATP-dependent helicase/nuclease DNA2)
- ercc-1 (ERCC1-like central domain-containing protein)
- exo-1 (Exonuclease 1)
- gen-1 (GEN1 Holliday junction resolvase homolog)
- lem-3 (Ankyrin repeat and LEM domain-containing protein 1 homolog)
- mre-11 (Double-strand break repair protein mre-11)
- nuc-1 (Deoxyribonuclease-2)
- rad-50 (DNA repair protein rad-50;Zinc-hook domain-containing protein)
- rad-51 (DNA repair protein RAD51 homolog)
- spo-11 (DNA topoisomerase (ATP-hydrolyzing);Meiotic recombination protein spo-11)
- xpf-1 (DNA repair endonuclease XPF)
- xpg-1 (XPG (Xeroderma Pigmentosum group G) DNA repair gene homolog)
